# mRNA export from nucleus (GO:0006406)

Organism: Caenorhabditis elegans
Source: WormEnrichr library Coexpression Predicted GO Biological Process 2018
Set type: genes predicted for the term from their co-expression with genes already linked to it

Genes (100):
- tbg-1 (Tubulin gamma chain)
- fbxl-2 (F-box domain-containing protein)
- dscc-1 (Sister chromatid cohesion protein DCC1)
- mcm-10 (Protein MCM10 homolog)
- knl-1 (Outer kinetochore KNL1 complex subunit knl-1)
- rae-1 (mRNA export factor rae-1)
- hel-1 (Spliceosome RNA helicase DDX39B homolog)
- pcn-1 (Proliferating cell nuclear antigen)
- rnr-1 (Ribonucleoside-diphosphate reductase large subunit)
- rba-1 (putative histone-binding protein rba-1)
- ddx-17 (RNA helicase)
- hcf-1 (Host cell factor homolog hcf-1)
- pri-1 (DNA primase small subunit)
- swsn-2.2 (SWI/SNF chromatin-remodeling accessory subunit 2)
- tdp-1 (Tar DNA-binding protein homolog 1)
- sut-6 (FHA domain-containing protein)
- lin-53 (putative histone-binding protein lin-53)
- cdl-1 (Histone RNA hairpin-binding protein)
- smg-4 (UPF3 domain-containing protein)
- orc-5 (Origin recognition complex subunit 5 C-terminal domain-containing protein)
- sur-6 (Serine/threonine-protein phosphatase 2A regulatory subunit sur-6)
- rpa-2 (Replication protein A C-terminal domain-containing protein)
- prp-19 (Pre-mRNA-processing factor 19)
- lin-35 (Retinoblastoma-like protein homolog lin-35)
- lag-1 (Suppressor of hairless protein homolog)
- fzy-1 (WD repeat-containing protein fzy-1)
- dsh-2 (DiSHevelled related)
- mrg-1 (Mortality factor related protein 1)
- isw-1 (Chromatin-remodeling complex ATPase chain isw-1)
- npp-18 (Nucleoporin SEH1)
- zen-4 (Kinesin-like protein)
- adr-2 (Double-stranded RNA-specific adenosine deaminase adr-2)
- nasp-2 (Tetratricopeptide SHNi-TPR domain-containing protein)
- tftc-3 (TPR_REGION domain-containing protein)
- hira-1 (Protein HIRA;Protein HIRA-like C-terminal domain-containing protein)
- kle-2 (Condensin-2 complex subunit kle-2)
- tim-1 (Protein timeless homolog)
- spt-16 (FACT complex subunit spt-16)
- ari-1.3 (RBR-type E3 ubiquitin transferase)
- bath-42 (BTB and MATH domain-containing protein 42)
- lrr-1 (PIF1/LRR1 pleckstrin homology domain-containing protein)
- ndc-80 (Kinetochore protein ndc-80)
- dpl-1 (Transcription factor dpl-1)
- ran-1 (GTP-binding nuclear protein ran-1)
- ctf-4 (WDHD1/CFT4 second beta-propeller domain-containing protein)
- pold-1 (DNA polymerase delta catalytic subunit)
- mdf-2 (HORMA domain-containing protein;Mitotic spindle assembly checkpoint protein MAD2A)
- efl-1 (E2F/DP family winged-helix DNA-binding domain-containing protein)
- wapl-1 (WAPL domain-containing protein;Wings apart-like protein homolog 1)
- plk-1 (Serine/threonine-protein kinase plk-1)
- drsh-1 (Ribonuclease 3)
- zipt-2.4 (Zinc transporter ZIP3)
- F56F11.4 (AAA+ ATPase domain-containing protein)
- pold-2 (putative DNA polymerase delta small subunit)
- ari-1.2 (RBR-type E3 ubiquitin transferase)
- him-10 (Kinetochore protein Nuf2 homolog)
- lin-65 (ML domain-containing protein;RING-type domain-containing protein;uncharacterized protein)
- ergo-1 (Piwi domain-containing protein;Piwi-like protein ergo-1)
- npp-19 (Nucleoporin NUP35)
- rnh-2 (Ribonuclease H2 subunit A)
- hsr-9 (Protein hsr-9)
- rfc-3 (Replication factor C subunit 3)
- prmt-9 (PRotein arginine MethylTransferase)
- mcm-7 (DNA replication licensing factor MCM7)
- tsp-12 (Tetraspanin-12)
- prps-1 (ribose-phosphate diphosphokinase)
- san-1 (BUB1 N-terminal domain-containing protein)
- slx-1 (Structure-specific endonuclease subunit SLX1 homolog)
- mes-4 (Histone-lysine N-methyltransferase mes-4)
- ani-1 (Anillin-like protein 1)
- mei-1 (Meiotic spindle formation protein mei-1)
- capg-2 (CAP-G condensin subunit)
- npp-5 (Nuclear pore complex protein 5)
- lmn-1 (Lamin-1)
- bub-3 (Mitotic checkpoint protein bub-3)
- cyb-1 (G2/mitotic-specific cyclin-B1)
- cdk-1 (Cyclin-dependent kinase 1)
- lin-54 (CRC domain-containing protein;Protein lin-54)
- mcm-4 (DNA replication licensing factor mcm-4)
- rnr-2 (Ribonucleoside-diphosphate reductase small chain)
- act-2 (Actin-2)
- lex-1 (Tat-binding homolog 7)
- flh-1 (FLYWCH transcription factor 1)
- npp-10 (Nuclear pore complex protein Nup98)
- wdr-5.1 (WD repeat-containing protein wdr-5.1)
- skp-1 (mammalian SKIP (Ski interacting protein) homolog)
- slc-17.2 (putative transporter slc-17.2)
- icp-1 (Inner centromere protein ARK-binding domain-containing protein)
- pash-1 (DRBM domain-containing protein)
- mtr-4 (mRNA transport homolog 4)
- toe-2 (Target of ERK kinase mpk-1)
- ify-1 (Securin-like protein)
- rpa-1 (putative replication factor A 73 kDa subunit)
- eri-5 (Protein kinase domain-containing protein;Tudor domain-containing protein)
- mus-101 (BRCT domain-containing protein)
- F13B12.1 (IWS1-like protein)
- cyn-4 (Peptidyl-prolyl cis-trans isomerase 4)
- tba-1 (Tubulin alpha chain)
- syf-3 (Pre-mRNA-splicing factor Syf1/CRNKL1-like C-terminal HAT-repeats domain-containing protein)
- gmpr-1 (GMP reductase)
